Organism: Homo sapiens
Source: miEAA, miRPathDB GO Biological process mature

microRNAs (13):
hsa-miR-126-3p hsa-miR-130a-3p hsa-miR-130b-3p hsa-miR-138-5p hsa-miR-182-5p hsa-miR-205-5p hsa-miR-206 hsa-miR-212-3p hsa-miR-29a-3p hsa-miR-33a-5p hsa-miR-33b-5p hsa-miR-422a hsa-miR-494-3p

microRNA set: cellular response to fatty acid
